GO term: histone H4K20 demethylase activity
Species: Mus musculus
Database: Gene Ontology annotations
Description: Catalysis of the removal of the methyl group from a modified lysine residue at position 20 of the histone H4 protein. This is a dioxygenase reaction that is dependent on Fe(II) and 2-oxoglutarate.
Identifier: GO:0035575
Synonyms: histone demethylase activity (H4-K20 specific); histone demethylase activity (H4K20-specific); histone H4-K20 demethylase activity; histone H4-methyl-lysine-20 demethylase activity; histone H4K20me demethylase activity
Parent terms: is a 2-oxoglutarate-dependent dioxygenase activity; is a histone H4 demethylase activity
Aspect: molecular function
Evidence codes: IBA biological aspect of ancestor; IDA direct assay; IEA electronic annotation; IMP mutant phenotype; ISO sequence orthology; ISS sequence or structural similarity

Genes annotated directly (3):
- Phf2 (PHD finger protein 2): enables, IMP PMID:22921934
- Rsbn1 (rosbin, round spermatid basic protein 1): enables, IDA PMID:28867287; IDA PMID:34185806; IBA; IEA
- Rad23a (RAD23 homolog A, nucleotide excision repair protein): enables, ISS; ISO

Genes annotated directly: enables, ISS; IEA; ISO (4):
Kdm1a, Kdm7a, Phf8, Rad23b
